UQCRQ
Homo sapiens, miEAA, miRTarBase mature

microRNAs (38):
hsa-miR-106b-5p, hsa-miR-1273h-5p, hsa-miR-1288-5p, hsa-miR-130b-3p, hsa-miR-148a-3p, hsa-miR-149-3p, hsa-miR-30b-3p, hsa-miR-30c-1-3p, hsa-miR-30c-2-3p, hsa-miR-3122, hsa-miR-3197, hsa-miR-3689a-3p, hsa-miR-3689b-3p, hsa-miR-3689c, hsa-miR-3913-5p, hsa-miR-3929, hsa-miR-4478, hsa-miR-450a-1-3p, hsa-miR-4649-3p, hsa-miR-4728-5p, hsa-miR-484, hsa-miR-485-5p, hsa-miR-5694, hsa-miR-6513-5p, hsa-miR-665,
hsa-miR-6722-5p, hsa-miR-6765-5p, hsa-miR-6779-5p, hsa-miR-6780a-5p, hsa-miR-6785-5p, hsa-miR-6788-5p, hsa-miR-6799-5p, hsa-miR-6883-5p, hsa-miR-6884-5p, hsa-miR-7106-5p, hsa-miR-7160-5p, hsa-miR-7977, hsa-miR-887-5p
